# (+)-Piresil-4-O-beta-D-glucopyraside

Organism: Homo sapiens
Source: Probes & Drugs

Targets (5):
- KDM4E (lysine demethylase 4E): biochemical pActivity 4.55
- POLB (DNA polymerase beta): biochemical pActivity 4.95
- TGR: biochemical pActivity 4.45
- RECQL (RecQ like helicase): biochemical pActivity 4.4
- GAA (alpha glucosidase): biochemical pActivity 4.45
